Organism: Caenorhabditis elegans
Source: WormEnrichr library GO Cellular Component 2018
Set type: genes annotated to a Gene Ontology cellular component

Genes (65):
- alg-3 (Argonaute (plant)-Like Gene)
- alg-4 (Putative protein tag-76)
- asd-2 (K Homology domain-containing protein;RNA-binding protein asd-2)
- C05C10.2 (DNA2/NAM7 helicase-like C-terminal domain-containing protein;putative ATP-dependent helicase C05C10.2)
- car-1 (Protein LSM14 homolog car-1)
- ccf-1 (CCR4-NOT transcription complex subunit 7)
- cgh-1 (ATP-dependent RNA helicase cgh-1)
- cid-1 (4Fe-4S ferredoxin-type domain-containing protein)
- csr-1 (Piwi domain-containing protein)
- dcap-1 (mRNA-decapping enzyme 1)
- dcap-2 (m7GpppN-mRNA hydrolase dcap-2)
- ddx-19 (RNA helicase)
- deps-1 (P-granule-associated protein deps-1)
- drh-3 (Helicase ATP-binding domain-containing protein)
- ego-1 (RNA-directed RNA polymerase)
- fbf-2 (Fem-3 mRNA-binding factor 2)
- gld-1 (Female germline-specific tumor suppressor gld-1)
- gld-2 (Poly(A) RNA polymerase gld-2;polynucleotide adenylyltransferase)
- gld-3 (Defective in germ line development protein 3)
- gld-4 (Poly(A) RNA polymerase gld-4)
- glh-1 (ATP-dependent RNA helicase glh-1)
- glh-2 (ATP-dependent RNA helicase glh-2)
- glh-3 (ATP-dependent RNA helicase glh-3)
- glh-4 (ATP-dependent RNA helicase glh-4)
- gls-1 (Germline survival defective-1)
- hzl-1 (DNA2/NAM7 helicase-like C-terminal domain-containing protein)
- ife-1 (Eukaryotic translation initiation factor 4E-1;eIF-4F 25 kDa subunit)
- ifet-1 (Translational repressor ifet-1)
- laf-1 (ATP-dependent RNA helicase laf-1)
- mbk-2 (Dual specificity tyrosine-phosphorylation-regulated kinase mbk-2)
- meg-1 (Protein meg-1)
- meg-2 (Protein meg-2)
- meg-3 (uncharacterized protein)
- meg-4 (J domain-containing protein)
- mex-1 (C3H1-type domain-containing protein)
- mex-3 (Growth-regulating factor;K Homology domain-containing protein)
- mex-5 (Zinc finger protein mex-5)
- mex-6 (Zinc finger protein mex-6)
- nhl-2 (B box-type domain-containing protein)
- npp-10 (Nuclear pore complex protein Nup98)
- oma-1 (CCCH-type zinc finger protein oma-1)
- oma-2 (CCCH-type zinc finger protein oma-2)
- paa-1 (putative serine/threonine-protein phosphatase PP2A regulatory subunit)
- pab-1 (Polyadenylate-binding protein)
- pan-1 (P-granule-associated novel protein 1)
- parn-1 (3'-5' exoribonuclease parn-1)
- pgl-1 (Guanyl-specific ribonuclease pgl-1)
- pgl-2 (P granule abnormality protein 2)
- pgl-3 (Guanyl-specific ribonuclease pgl-3)
- pie-1 (Pharynx and intestine in excess protein 1)
- plp-1 (Transcriptional activator plp-1)
- pos-1 (RNA-binding protein pos-1)
- prg-1 (Piwi-like protein 1)
- puf-5 (Pumilio domain-containing protein 5)
- puf-8 (PUM-HD domain-containing protein)
- rde-12 (DEAD-box ATP-dependent RNA helicase rde-12)
- sir-2.4 (NAD-dependent protein deacetylase sir-2.4)
- snr-1 (Small nuclear ribonucleoprotein Sm D3)
- snr-3 (Sm domain-containing protein;putative small nuclear ribonucleoprotein Sm D1)
- snr-6 (putative small nuclear ribonucleoprotein E)
- snr-7 (putative small nuclear ribonucleoprotein G)
- spn-4 (RRM domain-containing protein)
- tiar-1 (Cytotoxic granule-associated RNA binding protein tiar-1;RRM domain-containing protein)
- vbh-1 (RNA helicase)
- wago-1 (Argonaute protein wago-1)

Gene set: germ plasm (GO:0060293)
